Alpha-mannosidase (MANA)
Therapeutic Target Database, clinical trial target

Gene: MAN2B1; MAN2B2; MAN2C1
Synonyms: Mannosidase alpha class 2
Class: Glycosylase
Function: Necessary for the catabolism of N-linked carbohydrates released during glycoprotein turnover. Cleaves all known types of alpha-mannosidic linkages.

Drugs by highest clinical status
Phase 3: M-0011 (modulator)
